Pathway: CYP2E1 reactions
Species: Rattus norvegicus
Database: Reactome, Enrichment Map gene sets
Identifier: 10184091
Note: members projected from human orthologs

Genes (9):
Cyp2s1, Cyp2d4, Cyp2b21, Cyp2a3, Cyp2f4, Cyp2a2, Cyp2a1, Cyp2e1, Cyp2c66
